Gene set: adenosine deaminase deficiency
Species: Homo sapiens
Database: Harmonizome dataset DISEASES Text-mining Gene-Disease Association Evidence Scores
Description: A severe combined immunodeficiency that is caused by a defective enzyme, adenosine deaminase (ADA), necessary for the breakdown of purines. Lack of ADA causes accumulation of dATP. (Human Disease Ontology, DOID_5810)
Set type: disease
Association: gene-disease associations from automated text-mining of biomedical literature
Measurement: association by text-mining

Genes (37):
- ADA (adenosine deaminase)
- AHCY (adenosylhomocysteinase)
- ADK (adenosine kinase)
- IL2RG (interleukin 2 receptor subunit gamma)
- PNP (purine nucleoside phosphorylase)
- DCK (deoxycytidine kinase)
- BCKDK (branched chain keto acid dehydrogenase kinase)
- PYGB (glycogen phosphorylase B)
- RAG1 (recombination activating 1)
- PYGL (glycogen phosphorylase L)
- AK2 (adenylate kinase 2)
- JAK3 (Janus kinase 3)
- PYGM (glycogen phosphorylase, muscle associated)
- RAG2 (recombination activating 2)
- IL7R (interleukin 7 receptor)
- DPYS (dihydropyrimidinase)
- PAPSS1 (3'-phosphoadenosine 5'-phosphosulfate synthase 1)
- NUDT10 (nudix hydrolase 10)
- TUB (TUB bipartite transcription factor)
- SH2D1A (SH2 domain containing 1A)
- CD3D (CD3 delta subunit of T-cell receptor complex)
- GBA1 (glucosylceramidase beta 1)
- SBDS (SBDS ribosome maturation factor)
- NT5E (5'-nucleotidase ecto)
- IL2 (interleukin 2)
- CASQ2 (calsequestrin 2)
- CASQ1 (calsequestrin 1)
- APRT (adenine phosphoribosyltransferase)
- LMO2 (LIM domain only 2)
- ADSL (adenylosuccinate lyase)
- CD34 (CD34 molecule)
- IDS (iduronate 2-sulfatase)
- RRM1 (ribonucleotide reductase catalytic subunit M1)
- CD4 (CD4 molecule)
- HLA-C (major histocompatibility complex, class I, C)
- OAT (ornithine aminotransferase)
- HPRT1 (hypoxanthine phosphoribosyltransferase 1)
